HPO Gene-Disease Associations
Organism: Homo sapiens
Source: Harmonizome
Phenotype-causing gene mutations of human phenotypes from disease knowledgebases

phthisis bulbi: ATOH7, COL18A1, LRP5
  Atrophy of the eyeball with blindness and decreased intraocular pressure due to end-stage intraocular disease. (Human Phenotype Ontology, HP_0000667)
enteroviral dermatomyositis syndrome: BTK
alveolar rhabdomyosarcoma: FOXO1, PAX3, PAX7
  A rapidly growing malignant mesenchymal neoplasm. It is characterized by the presence of round cells with myoblastic differentiation and a fibrovascular stroma resembling an alveolar growth pattern. The tumor usually presents in the extremities.. Alveolar (Experimental Factor Ontology, EFO_0000248)
panniculitis: ADA2, LCK, PSMB8
sick sinus syndrome: SCN5A
  Xref MGI. (Human Disease Ontology, DOID_13884)
microtia, first degree: FGF3, MED12, TBX15
  Presence of all the normal ear components and the median longitudinal length more than two standard deviations below the mean. (Human Phenotype Ontology, HP_0011266)
mild proteinuria: WDR19
  Mildly increased levels of protein in the urine (150-500 mg per day in adults). (Human Phenotype Ontology, HP_0012595)
opsoclonus: NME1
  Spontaneous, non-rhythmic, multi-directional, chaotic movements of the eyes, giving the appearance of agitation. There may be bursts of conjugate movement of the eyes in varying directions and of varying amplitude. (Human Phenotype Ontology, HP_0010543)
anterolateral radial head dislocation: GPC6
  A dislocation of the head of the radius from its socket in the elbow joint in an anterolateral direction. (Human Phenotype Ontology, HP_0005050)
hyperphenylalaninemia: GCH1, PAH, PCBD1, PTS, QDPR
  An increased concentration of L-phenylalanine in the blood. (Human Phenotype Ontology, HP_0004923)
expressive language delay: NSD1, SRCAP
  A delay in the acquisition of the ability to use language to communicate needs, wishes, or thoughts. (Human Phenotype Ontology, HP_0002474)
elevated calcitonin: RET
  Calcitonin is a 32-amino acid polypeptide hormone that is produced primarily by the parafollicular cells of the thyroid. It acts to reduce blood calcium (Ca2+), opposing the effects of parathyroid hormone. (Human Phenotype Ontology, HP_0003528)
mydriasis: ACTA2
  Abnormal dilatation of the iris. (Human Phenotype Ontology, HP_0011499)
rudimentary fibula: FLNA, SHOX
  Absent or nearly absent fibula. (Does not include aplastic) (Human Phenotype Ontology, HP_0006381)
periapical radiolucency: DSPP, SMOC2
  Radiolucency (reflecting a reduction in the bony substance) around the apex (the tip of the dental root). (Human Phenotype Ontology, HP_0000700)
parathyroid dysgenesis: CHD7, SEMA3E, TBX1
  Abnormal embryonic development of the parathyroid gland. (Human Phenotype Ontology, HP_0011768)
subungual hyperkeratotic fragments: ATP2A2
head titubation: GJC2, KIF1C, PLP1, UCHL1
  A head tremor of moderate speed (3 to 4 Hz) in the anterior-posterior direction. (Human Phenotype Ontology, HP_0002599)
intermittent hyperventilation: MECP2, SUCLG1
  Episodic hyperventilation. (Human Phenotype Ontology, HP_0004879)
square pelvis: B3GLCT, ERCC6, ERCC8
  An abnormally squared appearance of the bony pelvis, a normally rounded or basin-shaped structure. (Human Phenotype Ontology, HP_0003278)
tachycardia (with pheochromocytoma): SDHB, SDHC, SDHD
giant melanosomes in melanocytes: GPR143, LYST, MITF, TYR
  The presence of large spherical melanosomes (1 to 6 micrometer in diameter) in the cytoplasm of melanocytes. (Human Phenotype Ontology, HP_0005592)
telangiectases of the cheeks: POLE, SLC2A10
  Telangiectases (small dilated blood vessels) located near the surface of the skin of the cheeks. (Human Phenotype Ontology, HP_0007421)
vestibular hypofunction: MITF, MYO7A, OTOGL, TYR, USH1C
  Reduced functioning of the vestibular apparatus. (Human Phenotype Ontology, HP_0001756)
inability to walk by childhood/adolescence: GDAP1, SUCLA2, TK2
broad philtrum: COLEC11, FGD1, SMARCA2
  Distance between the philtral ridges, measured just above the vermilion border, more than 2 standard deviations above the mean, or alternatively, an apparently increased distance between the ridges of the philtrum. (Human Phenotype Ontology, HP_0000289)
low-set nipples: PIGL
  Placement of the nipples at a lower than normal location. (Human Phenotype Ontology, HP_0002562)
duane anomaly: ARX, CHN1, CREBBP, PIEZO2, SALL1, SALL4
  Duane anomaly is a congenital eye movement impairment with limitation of the ability to adduct or abduct the eye. When affected eyes are adducted (moved inwards towards the nose), the eyeball retracts and the palpebral fissure narrows. (Human Phenotype Ontology, HP_0009921)
language impairment: MAPT, MBD5, PSEN1, SYNGAP1
compensatory chin elevation: KIF21A, TUBB3
  A tendency to hold the child elevated by about 20 to 30 degrees to compensate for a limitation of eye movement. (Human Phenotype Ontology, HP_0001477)
